Organism: Canis lupus familiaris
Source: Gene Ontology annotations
Aspect: biological process
Evidence codes: IEA electronic annotation

Genes annotated directly (3):
- SHANK3 (SH3 and multiple ankyrin repeat domains 3): involved in, IEA
- SOX11 (SRY-box transcription factor 11): involved in, IEA
- SOX4 (SRY-box transcription factor 4): involved in, IEA

Further genes annotated to more specific terms (5):
NF2, CLU, IL34, CSF1, CSF1R

GO term: glial cell proliferation
The multiplication or reproduction of glial cells by cell division, resulting in the expansion of their population. Glial cells exist throughout the nervous system, and include Schwann cells, astrocytes, and oligodendrocytes among others.
Identifier: GO:0014009
Synonyms: glia proliferation
Parent terms: is a cell population proliferation; part of gliogenesis
Child terms with annotated genes: Schwann cell proliferation (1); microglial cell proliferation (4)
